Microglial cell, Brain, Glioblastoma
Homo sapiens, CellMarker 2.0

Cell Ontology: CL:0000129
Papers: The landscape of the mesenchymal signature in brain tumours. Brain : a journal of neurology 2019 (PMID 30946477) | Microglia/macrophages express alternative proangiogenic factors depending on granulocyte content in human glioblastoma. The Journal of pathology 2020 (PMID 33044746) | Identification of Immune Cell Infiltration and Immune-Related Genes in the Tumor Microenvironment of Glioblastomas. Frontiers in immunology 2020 (PMID 33193404) | Multifaceted microglia - key players in primary brain tumour heterogeneity. Nature reviews. Neurology 2021 (PMID 33692572) | Single-cell profiling of myeloid cells in glioblastoma across species and disease stage reveals macrophage competition and specialization. Nature neuroscience 2021 (PMID 33782623) | Key molecular alterations in endothelial cells in human glioblastoma uncovered through single-cell RNA sequencing. JCI insight 2021 (PMID 34228647) | Pro-inflammatory and proliferative miPro-inflammatory and proliferative microglia drive progression of glioblastomacroglia drive progression of glioblastoma. Cell reports 2021 (PMID 34525361) | Neoadjuvant PD-1 blockade induces T cell and cDC1 activation but fails to overcome the immunosuppressive tumor associated macrophages in recurrent glioblastoma. Nature communications 2021 (PMID 34836966)
Tissue: Brain
Condition: Glioblastoma

Marker genes (35):
- AIF1 (allograft inflammatory factor 1): experiment (PMID 33193404, 34525361)
- APOE (apolipoprotein E): experiment (PMID 34525361)
- B2M (beta-2-microglobulin): experiment (PMID 33193404)
- BST2 (bone marrow stromal cell antigen 2): experiment (PMID 33193404)
- C3AR1 (complement C3a receptor 1): experiment (PMID 33193404)
- CCND1 (cyclin D1): experiment (PMID 33193404)
- CCT3 (chaperonin containing TCP1 subunit 3): experiment (PMID 33193404)
- CD163 (CD163 molecule): experiment (PMID 33044746, 34525361)
- CD68 (CD68 molecule): experiment (PMID 30946477)
- CSF1R (colony stimulating factor 1 receptor): experiment (PMID 34525361)
- CTSB (cathepsin B): experiment (PMID 34525361)
- CX3CR1 (C-X3-C motif chemokine receptor 1): experiment (PMID 34228647, 34525361, 34836966, 34902524); review (PMID 33692572)
- FCGR1A (Fc gamma receptor Ia): experiment (PMID 33193404); review (PMID 33692572)
- GNG7 (G protein subunit gamma 7): experiment (PMID 33193404)
- GPR34 (G protein-coupled receptor 34): experiment (PMID 34836966)
- HLA-DRA (major histocompatibility complex, class II, DR alpha): experiment (PMID 34525361)
- HMOX1 (heme oxygenase 1): experiment (PMID 33193404)
- HSPA8 (heat shock protein family A (Hsp70) member 8): experiment (PMID 33193404)
- IFNGR1 (interferon gamma receptor 1): experiment (PMID 34525361)
- IL1B (interleukin 1 beta): experiment (PMID 34525361)
- ITGAM (integrin subunit alpha M): reported as CD11B; experiment (PMID 34525361)
- ITGAX (integrin subunit alpha X): review (PMID 33692572)
- MNDA (myeloid cell nuclear differentiation antigen): experiment (PMID 33193404)
- NLRP1 (NLR family pyrin domain containing 1): experiment (PMID 34525361)
- P2RY12 (purinergic receptor P2Y12): experiment (PMID 33782623, 34228647); review (PMID 33692572)
- P2RY13 (purinergic receptor P2Y13): experiment (PMID 34228647)
- PDGFRA (platelet derived growth factor receptor alpha): experiment (PMID 34525361)
- PTPRC (protein tyrosine phosphatase receptor type C): experiment (PMID 30946477)
- SALL1 (spalt like transcription factor 1): experiment (PMID 33782623)
- SOX2 (SRY-box transcription factor 2): experiment (PMID 34525361)
- TEK (TEK receptor tyrosine kinase): reported as TIE2; experiment (PMID 33044746)
- TLR2 (toll like receptor 2): experiment (PMID 33193404)
- TMEM119 (transmembrane protein 119): experiment (PMID 33782623, 34836966)
- TNF (tumor necrosis factor): experiment (PMID 30946477)
- TUBA1A (tubulin alpha 1a): experiment (PMID 33193404)
